Organism: Mus musculus
Source: Alliance of Genome Resources disease annotations
Evidence codes: IEA electronic annotation

Associated genes (1):
- Rab5if (RAB5 interacting factor): implicated via orthology, IEA based on RAB5IF (Hsa)

Disease: craniofacial dysmorphism, skeletal anomalies, and impaired intellectual development syndrome 2
A craniofacial dysmorphism, skeletal anomalies, and mental retardation syndrome that is characterized by flat face, low-set ears, and cleft lip and palate, as well as costovertebral anomalies including bifid and fused ribs, vertebral segmentation defects, and scoliosis. Intellectual delay can be severe, with absent speech and that has material basis in homozygous mutation in the RAB5IF gene on chromosome 20q11.
Identifier: DOID:0081125
Synonyms: CFSMR2
Parent terms: is a craniofacial dysmorphism, skeletal anomalies, and mental retardation syndrome
